Gene set: negative regulation of oocyte maturation (GO:1900194)
Species: Caenorhabditis elegans
Database: WormEnrichr library GO Biological Process AutoRIF Predicted zscore
Set type: genes predicted for the term from their co-expression with genes already linked to it

Genes (200):
abi-1, acs-13, aka-1, ari-1.4, asps-1, atx-3, B0261.7, B0432.8, C04B4.2, C06A5.8, C08F8.3, C16C8.12, C27C12.3, C27D9.1, C50B6.3, C50E3.11, C50E3.5, cbd-1, cdc-25.1, cdc-48.1, cec-10, ced-3, cey-2, cey-3, cgh-1,
chl-1, chs-1, cpar-1, cpb-3, cpg-1, cpg-3, cyb-2.1, cyb-2.2, cye-1, cyp-31A2, cyp-31A5, D1044.6, daf-18, daz-1, deps-1, dgtr-1, egg-1, egg-2, egg-3, egg-4, egg-5, egg-6, elli-1, ent-5, era-1,
F02E8.4, F07H5.10, F23D12.2, F26G1.1, F31F6.1, F31F6.2, F33G12.3, F41G3.6, F43D2.2, F52B5.2, F54E12.2, F55A11.7, F55H2.7, F56C9.3, F56C9.6, F57A10.4, fbxa-170, fem-3, gex-5, gfat-2, gla-3, gld-1, gld-3, gldi-5, gln-5,
glp-1, gpd-1, gpd-4, gras-1, gyg-2, H04D03.2, H31G24.3, har-2, him-3, hmg-12, hop-1, hpo-40, hrde-1, hxk-1, ima-1, ima-2, inx-22, K04C1.5, K09E3.7, K11H3.4, K12D12.5, kca-1, klc-1, let-99, lotr-1,
marc-3, meg-1, meg-2, meg-4, memi-1, memi-2, memi-3, mex-1, mex-5, mex-6, mina-1, mip-1, mip-2, mre-11, mrp-4, nefr-1, neg-1, nemp-1, nos-1, ntl-2.2, oma-2, ooc-3, oops-1, orc-1, perm-1,
pgap-1, pgm-3, picc-1, plk-1, plk-2, plk-3, pold-1, pos-1, ptr-2, puf-10, puf-11, puf-3, puf-5, puf-6, puf-7, puf-8, pup-2, R04D3.3, R07B7.2, R119.1, rad-54.L, rcor-1, rde-3, rev-3, rga-3,
rme-2, rmh-1, rnp-8, rskn-1, samp-1, sep-1, skr-17, snpc-1.2, spn-4, sqv-1, sqv-5, such-1, sun-1, swah-1, syp-4, syp-5, szy-4, T01C3.3, T05F1.2, T07C4.3, T13F2.6, T21B10.3, T22D1.5, T24D1.3, tbc-2,
tcab-1, tdc-1, trcs-1, ubxn-6, ufd-3, usip-1, usp28, W03C9.2, W05F2.6, W06B4.1, wago-1, wago-4, wdr-4, wdr-5.3, wee-1.3, xnd-1, Y43E12A.3, Y75B12B.1, zif-1, zipt-7.1, ZK616.5, ZK973.1, ztf-1, zwl-1, zyg-11
